WP_EBSTEIN_BARR_VIRUS_LMP1_SIGNALING
Homo sapiens, MSigDB 2026.2.Hs, WikiPathways

Ebstein Barr virus LMP1 signaling

Exact source: WP262

Members (23):
NFKB2, IKBKB, MAPK1, MAP3K3, PDLIM7, CCL20, TRADD, MAP3K14, CCL5, MAPK8, MAP3K7, CHUK, TNF, TRAF6, NFKBIA, TRAF1, HSP90AA1, NFKB1, RELA, CXCL8, IKBKG, IRAK1, IFNB1
